# ZNF684 (zinc finger protein 684)

Organism: Homo sapiens
Source: ChEA3 tissue library, innate immunity
Content: genes co-expressed with the factor in samples of this tissue

Co-expressed genes (300):
ZMPSTE24 NFYC TRPM8 CAP1 XAGE1A XAGE1B MAGEB2 SMAP2 PRR32 INAVA AGT ERMAP ZFP69B CYP19A1 NBPF4 PINLYP OTX1 DYNLT5 C3orf80 EXO5 SP9 PPT1 NKX2-4 ZNF280A RP11-550F7.1
FOXE1 DCAF12L1 NKX6-1 CTD-2620I22.2 TMTC1 SPATA31F3 KNOP1P1 CARS1P2 SPA17 FOXL2 ROBO4 SHOX2 MAP3K7CL CCL21 HMGA1P1 COL9A2 ABCC6 YBX1P1 PPIE CSPG4P13 SQLE TWIST1 TDO2 PPP1R2P4 DMRT2
ULBP2 BMP8B ZFP69 PPCS RP11-201K10.3 RP11-726G23.10 RLF APOC2 CITED4 VAV3 RGS13 ADAMTS8 PKDCC SZT2 AR PCDHGA11 WIPF3 TRIT1 PABPC4 NOMO1 RFX8 FAM91A3P RP5-1052I5.2 ADAMTS15 BARX1
FAM86B3P ISM1 RP11-488L18.4 DMRT3 KCNQ4 TBX18 P3H1 NBPF6 FOXJ3 RP11-3J10.7 LANCL3 SPATA31F2P PTGS1 SHANK1 ALX4 MFSD2A B4GALT3 SPNS2 UCN2 FAM216B KLHL38 SATB2 NT5C1A HMGN2P6 MSL3B
CTPS1 AC255361.1 MEIOB SLC39A14 MYEOV SLC22A31 CDC42SE1 RP11-685B14.3 HMGA1 MTSS1 SPATA9 SLC20A1 PRR16 C6orf120 GGTLC4P GLUD2 NBPF22P MLNR VSIG2 FBXO28 NTSR1 YBX1 KCNN2 ST7L BHLHE22
C5AR2 HSPE1P3 ADCY8 HYDIN2 HUS1 PEX5L TUT7 ADPRHL1 IGFBP3 GABRR2 WT1 CSPG4 RPS6KA2 RP11-353N4.5 ALKAL1 ECHDC2 RP11-403I13.9 DUSP9 COL4A4 DUSP7 AMY1C GPC3 HMGN2P3 SLITRK4 PPFIBP1
ZNF117 SLC25A24P2 INPP4B RASGRF1 CD109 DERL1 XRCC1 VPS37A SLC22A16 ENTR1P2 DUSP10 LIMS1 STK10 CAPZA1 RP11-889L3.4 HSPB7 CCDC144NL TPM3 RPL12P38 LOXL4 SYNJ2 COX6A1P2 UTP23 PAG1 KRT18P32
MAK16 PCSK6 FTH1P15 TRHDE TBX15 TMEM209 ITGA5 ISG20L2 ADAM17 RPL13AP5 NRGN FSAF1 DOCK8 ZC3H12D POLR3D RP11-347H15.1 SHC1 SSR2 TSPYL5 PTER DPEP1 NRG1 FADS6 RPL32P3 MROH3P
CYP21A1P SPRTN GGACT ZSCAN20 UTP25 RTL3 ARHGAP30 ZNF281 HDAC9 NOS2 TTC29 CXorf38 XK CMYA5 PCM1 SRGAP2D DOCK10 RP11-488L18.6 TMPRSS11F RADX QNG1 TSNAX TXNP5 PTDSS1 MYO1E
FAM178B TG KRT18P55 DUSP6 KDM4A FXYD6P2 RGS16 DECR1 DHX8 EI24 RXFP1 MAS1 OXCT2 REXO1L12P RBM34 APBB1IP MCFD2 GGPS1 FOXD1 TRIM58 MBP LSM12P1 ELOVL1 NBPF12 TRPC5OS
GIPC3 LGALS8 ZNF169 PSEN2 RP11-814E24.3 TMEM128 TMEM184C ZNF697 PNLIPRP1 THAP12P3 TMEM69 RP11-40C6.2 AMMECR1 KCNMB1 RP11-791G16.2 SDHAF4 CD164 CNIH4 PCDH20 DEGS1 POP1 GAGE2E ALCAM SLC45A3 C9orf153
MFSD2B LRRC3B OLAH PPP1R42 SERBP1P1 C5orf22 LA16C-13E4.3 PCDHB6 RP11-798G7.4 KIF17 FDXACB1 PHF7 ZCCHC7 TBL2 RP11-166B2.1 NOMO3 CYP4A11 PRAME FAM47DP ITGB7 TPRKBP2 SLC20A2 SELENOV RP11-597G23.1 SWT1
